MRM1 (Homo sapiens): relations recorded in curated interaction databases

MRM1 interacts with A2ML1 (BioGRID) [PMID 33961781]; AARS2 (BioGRID) [PMID 29568061]; ABHD10 (BioGRID) [PMID 29568061]; ACAA2 (BioGRID) [PMID 29568061]; ACADM (BioGRID) [PMID 29568061]; ACADSB (BioGRID) [PMID 29568061]; ACADVL (BioGRID) [PMID 26186194, 29568061]; ACAT1 (BioGRID) [PMID 29568061]; ACOT1 (BioGRID) [PMID 29568061]; ACOT2 (BioGRID) [PMID 29568061]; ACOT9 (BioGRID) [PMID 29568061]; ACP3 (BioGRID) [PMID 33961781]; ADIPOQ (IntAct/BioGRID) [PMID 32296183]; AFG3L2 (BioGRID) [PMID 29568061]; AGA (BioGRID) [PMID 33961781]; AGTRAP (IntAct/BioGRID) [PMID 25416956, 32296183]; AK3 (BioGRID) [PMID 29568061]; AK4 (BioGRID) [PMID 29568061]; ALAS1 (BioGRID) [PMID 29568061]; ALDH1B1 (BioGRID) [PMID 29568061]; ALDH2 (BioGRID) [PMID 29568061]; ALDH4A1 (BioGRID) [PMID 29568061]; ANGEL2 (BioGRID) [PMID 29568061]; APOD (BioGRID) [PMID 33961781]; AQP1 (IntAct/BioGRID) [PMID 32296183].
MRM1 interacts with AQP2 (IntAct/BioGRID) [PMID 32296183]; AQP3 (IntAct/BioGRID) [PMID 32296183]; ATE1 (IntAct/BioGRID) [PMID 26186194, 28514442, 33961781]; ATP5F1B (BioGRID) [PMID 29568061]; ATP5F1C (BioGRID) [PMID 29568061]; ATP5PB (BioGRID) [PMID 29568061]; ATP5PD (BioGRID) [PMID 29568061]; ATP5PF (BioGRID) [PMID 29568061]; ATP5PO (BioGRID) [PMID 29568061]; ATPAF1 (BioGRID) [PMID 29568061]; ATPAF2 (IntAct/BioGRID) [PMID 26186194, 28514442, 29568061, 33961781]; BCKDHA (BioGRID) [PMID 29568061]; BMI1 (BioGRID) [PMID 24457600]; BRICD5 (IntAct/BioGRID) [PMID 32296183]; C8orf82 (BioGRID) [PMID 29568061]; CARS2 (BioGRID) [PMID 29568061]; CASP6 (IntAct) [PMID 32814053]; CCL4 (IntAct/BioGRID) [PMID 32296183]; CCL4L1 (IntAct/BioGRID) [PMID 32296183]; CCL4L2 (IntAct/BioGRID) [PMID 32296183]; CDC42 (BioGRID) [PMID 31478661]; CDK5RAP1 (BioGRID) [PMID 29568061, 33961781]; CGGBP1 (IntAct/BioGRID) [PMID 26186194, 28514442, 29568061, 32296183, 33961781]; CHAT (IntAct) [PMID 32814053]; CIT (BioGRID) [PMID 31586073].
MRM1 interacts with CLPP (BioGRID) [PMID 29568061]; CLPX (BioGRID) [PMID 29568061]; CMTM3 (IntAct/BioGRID) [PMID 32296183]; CMTM5 (IntAct/BioGRID) [PMID 32296183]; CNIH1 (IntAct/BioGRID) [PMID 32296183]; COQ8A (IntAct/BioGRID) [PMID 32296183]; COX4I1 (BioGRID) [PMID 29568061]; COX5B (BioGRID) [PMID 29568061]; CREG1 (BioGRID) [PMID 33961781]; CTSH (BioGRID) [PMID 33961781]; CTSV (BioGRID) [PMID 33961781]; CUL2 (IntAct/BioGRID) [PMID 26186194, 28514442]; CYP24A1 (BioGRID) [PMID 33961781]; DAP3 (BioGRID) [PMID 29568061]; DARS2 (BioGRID) [PMID 29568061]; DBT (IntAct/BioGRID) [PMID 26186194, 28514442, 33961781]; DCAF11 (BioGRID) [PMID 33961781]; DECR1 (BioGRID) [PMID 29568061]; DHTKD1 (BioGRID) [PMID 29568061]; DHX30 (BioGRID) [PMID 29568061]; DLAT (BioGRID) [PMID 29568061]; DLST (BioGRID) [PMID 29568061]; DNAJA3 (BioGRID) [PMID 29568061]; DNAJC30 (IntAct/BioGRID) [PMID 32296183]; DPF2 (BioGRID) [PMID 28533407].
MRM1 interacts with DUT (BioGRID) [PMID 29568061]; ECH1 (BioGRID) [PMID 29568061]; ECHS1 (BioGRID) [PMID 29568061]; ECI2 (BioGRID) [PMID 29568061]; EEF1A1 (IntAct/BioGRID) [PMID 21900206]; EIF1AX (BioGRID) [PMID 26186194]; EIF4E2 (BioGRID) [PMID 33961781]; ELAC2 (BioGRID) [PMID 29568061]; EMC2 (IntAct/BioGRID) [PMID 26496610]; ERAL1 (BioGRID) [PMID 29568061]; ERG28 (IntAct/BioGRID) [PMID 32296183]; ESR1 (IntAct/BioGRID) [PMID 31527615]; ESR2 (BioGRID) [PMID 29509190]; ESRRG (IntAct/BioGRID) [PMID 32296183]; ETFA (BioGRID) [PMID 29568061]; ETFB (BioGRID) [PMID 29568061]; EVPL (BioGRID) [PMID 33961781]; FGFR3 (IntAct) [PMID 32814053]; FKBP7 (IntAct/BioGRID) [PMID 32296183]; FLAD1 (BioGRID) [PMID 29568061]; FLG (BioGRID) [PMID 33961781]; FMC1 (BioGRID) [PMID 29568061]; FNTB (BioGRID) [PMID 33961781]; FTSJ1 (IntAct/BioGRID) [PMID 26496610]; GADD45GIP1 (BioGRID) [PMID 29568061].
MRM1 interacts with GATB (BioGRID) [PMID 29568061]; GATC (BioGRID) [PMID 29568061]; GATD3 (BioGRID) [PMID 29568061]; GFM1 (BioGRID) [PMID 29568061]; GIGYF2 (BioGRID) [PMID 33961781]; GLDC (BioGRID) [PMID 26186194]; GLRX5 (BioGRID) [PMID 29568061]; GLS (IntAct/BioGRID) [PMID 26186194, 28514442, 29568061]; GLUD1 (BioGRID) [PMID 29568061]; GM2A (BioGRID) [PMID 33961781]; GPX1 (BioGRID) [PMID 33961781]; GRIN2C (IntAct) [PMID 32814053]; GRPEL1 (BioGRID) [PMID 29568061]; GRPEL2 (IntAct/BioGRID) [PMID 26186194, 28514442, 33961781]; GRSF1 (BioGRID) [PMID 29568061]; GSN (IntAct) [PMID 32814053]; GTPBP10 (BioGRID) [PMID 29568061]; GTPBP3 (BioGRID) [PMID 29568061]; GUF1 (BioGRID) [PMID 29568061]; HADHA (BioGRID) [PMID 29568061]; HARS2 (BioGRID) [PMID 29568061]; HDLBP (BioGRID) [PMID 36244648]; HECTD3 (IntAct/BioGRID) [PMID 26186194, 28514442, 33961781]; HINT2 (BioGRID) [PMID 29568061]; HMOX2 (IntAct) [PMID 32814053].
MRM1 interacts with HNF4A (BIND) [PMID 14988562]; HSD17B10 (BioGRID) [PMID 29568061]; HSDL2 (BioGRID) [PMID 29568061]; HSP90AB4P (BioGRID) [PMID 33961781]; HSPA9 (BioGRID) [PMID 29568061, 33961781]; IARS2 (BioGRID) [PMID 29568061]; IBA57 (BioGRID) [PMID 29568061]; IDH3A (BioGRID) [PMID 29568061]; ISCA1 (BioGRID) [PMID 29568061]; ITGAM (IntAct/BioGRID) [PMID 32296183]; KGD4 (BioGRID) [PMID 29568061]; KLRG1 (IntAct/BioGRID) [PMID 32296183]; KRI1 (BioGRID) [PMID 29568061]; LAMP2 (IntAct) [PMID 32814053]; LARS2 (BioGRID) [PMID 29568061, 33961781]; LETM1 (BioGRID) [PMID 29568061]; LONP1 (BioGRID) [PMID 29568061]; LPAR3 (IntAct/BioGRID) [PMID 32296183]; LRPPRC (BioGRID) [PMID 29568061]; LYAR (BioGRID) [PMID 29568061]; LYPLAL1 (BioGRID) [PMID 29568061]; LYRM4 (BioGRID) [PMID 29568061]; LYRM7 (BioGRID) [PMID 26186194, 29568061]; LZTS2 (BioGRID) [PMID 33961781]; MAL2 (IntAct/BioGRID) [PMID 32296183].
MRM1 interacts with MALSU1 (BioGRID) [PMID 29568061]; ME2 (BioGRID) [PMID 29568061]; MESD (IntAct/BioGRID) [PMID 32296183]; METTL15 (BioGRID) [PMID 33961781]; MGME1 (BioGRID) [PMID 29568061]; MGST3 (IntAct/BioGRID) [PMID 32296183]; MIPEP (IntAct/BioGRID) [PMID 26186194, 28514442, 33961781]; MMAB (BioGRID) [PMID 29568061]; MRM3 (BioGRID) [PMID 26186194, 29568061]; MRPL1 (BioGRID) [PMID 29568061]; MRPL10 (BioGRID) [PMID 29568061]; MRPL11 (BioGRID) [PMID 29568061]; MRPL12 (IntAct/BioGRID) [PMID 28514442, 29568061, 33961781]; MRPL13 (BioGRID) [PMID 29568061]; MRPL14 (BioGRID) [PMID 29568061]; MRPL15 (BioGRID) [PMID 29568061]; MRPL18 (BioGRID) [PMID 29568061]; MRPL19 (BioGRID) [PMID 29568061]; MRPL2 (BioGRID) [PMID 29568061]; MRPL20 (BioGRID) [PMID 29568061]; MRPL21 (BioGRID) [PMID 29568061]; MRPL22 (BioGRID) [PMID 29568061]; MRPL23 (BioGRID) [PMID 29568061]; MRPL24 (BioGRID) [PMID 29568061]; MRPL27 (BioGRID) [PMID 29568061].
MRM1 interacts with MRPL28 (BioGRID) [PMID 29568061]; MRPL3 (BioGRID) [PMID 29568061]; MRPL32 (BioGRID) [PMID 29568061]; MRPL37 (BioGRID) [PMID 29568061]; MRPL38 (BioGRID) [PMID 29568061]; MRPL39 (BioGRID) [PMID 29568061]; MRPL4 (BioGRID) [PMID 29568061]; MRPL40 (BioGRID) [PMID 29568061]; MRPL41 (BioGRID) [PMID 29568061]; MRPL42 (BioGRID) [PMID 29568061]; MRPL43 (BioGRID) [PMID 29568061]; MRPL44 (BioGRID) [PMID 29568061]; MRPL45 (BioGRID) [PMID 29568061]; MRPL46 (BioGRID) [PMID 29568061]; MRPL47 (BioGRID) [PMID 29568061]; MRPL48 (BioGRID) [PMID 29568061]; MRPL49 (BioGRID) [PMID 29568061]; MRPL50 (BioGRID) [PMID 29568061]; MRPL55 (BioGRID) [PMID 29568061]; MRPL58 (IntAct/BioGRID) [PMID 20186120, 29568061]; MRPL9 (BioGRID) [PMID 29568061]; MRPS11 (BioGRID) [PMID 29568061]; MRPS14 (BioGRID) [PMID 29568061]; MRPS16 (BioGRID) [PMID 29568061]; MRPS18A (BioGRID) [PMID 29568061].
MRM1 interacts with MRPS18B (BioGRID) [PMID 29568061]; MRPS2 (BioGRID) [PMID 29568061]; MRPS21 (BioGRID) [PMID 29568061]; MRPS22 (BioGRID) [PMID 29568061]; MRPS23 (BioGRID) [PMID 29568061]; MRPS24 (BioGRID) [PMID 29568061]; MRPS25 (BioGRID) [PMID 29568061]; MRPS26 (BioGRID) [PMID 29568061]; MRPS27 (BioGRID) [PMID 29568061]; MRPS28 (BioGRID) [PMID 29568061]; MRPS30 (BioGRID) [PMID 29568061]; MRPS31 (BioGRID) [PMID 29568061]; MRPS33 (BioGRID) [PMID 29568061]; MRPS34 (BioGRID) [PMID 29568061]; MRPS35 (BioGRID) [PMID 29568061]; MRPS5 (BioGRID) [PMID 29568061]; MRPS6 (BioGRID) [PMID 29568061]; MRPS7 (BioGRID) [PMID 29568061]; MRPS9 (BioGRID) [PMID 29568061]; MTERF3 (BioGRID) [PMID 29568061]; MTHFD1L (BioGRID) [PMID 29568061]; MTHFD2 (BioGRID) [PMID 29568061]; MTIF2 (IntAct/BioGRID) [PMID 26186194, 28514442, 29568061, 33961781]; MTNAP1 (BioGRID) [PMID 29568061]; MTRF1L (BioGRID) [PMID 29568061].
MRM1 interacts with MYO1C (IntAct/BioGRID) [PMID 26496610]; NCCRP1 (BioGRID) [PMID 33961781]; NDUFA12 (BioGRID) [PMID 29568061]; NDUFA13 (BioGRID) [PMID 29568061]; NDUFA2 (BioGRID) [PMID 29568061]; NDUFA5 (BioGRID) [PMID 29568061]; NDUFA6 (BioGRID) [PMID 29568061]; NDUFA7 (BioGRID) [PMID 29568061]; NDUFA9 (BioGRID) [PMID 29568061]; NDUFAB1 (BioGRID) [PMID 29568061]; NDUFAF1 (BioGRID) [PMID 29568061]; NDUFAF2 (BioGRID) [PMID 29568061]; NDUFAF4 (BioGRID) [PMID 29568061]; NDUFAF5 (BioGRID) [PMID 29568061]; NDUFAF7 (BioGRID) [PMID 29568061]; NDUFS1 (BioGRID) [PMID 29568061]; NDUFS2 (BioGRID) [PMID 29568061]; NDUFS3 (BioGRID) [PMID 29568061]; NDUFS4 (BioGRID) [PMID 29568061]; NDUFS5 (BioGRID) [PMID 29568061]; NDUFS6 (BioGRID) [PMID 29568061]; NDUFS7 (BioGRID) [PMID 29568061]; NDUFS8 (BioGRID) [PMID 29568061]; NDUFV1 (BioGRID) [PMID 29568061]; NDUFV2 (BioGRID) [PMID 29568061].
MRM1 interacts with NES (IntAct/BioGRID) [PMID 26496610]; NFS1 (BioGRID) [PMID 29568061]; NGRN (BioGRID) [PMID 29568061]; NME4 (BioGRID) [PMID 29568061]; NOA1 (BioGRID) [PMID 29568061]; NOP56 (IntAct/BioGRID) [PMID 26496610]; NRM (IntAct/BioGRID) [PMID 32296183]; NT5DC2 (BioGRID) [PMID 33961781]; NT5DC3 (BioGRID) [PMID 29568061]; NXPE3 (IntAct/BioGRID) [PMID 32296183]; OGDH (BioGRID) [PMID 29568061]; OXCT1 (BioGRID) [PMID 29568061]; OXSM (BioGRID) [PMID 29568061]; PDE12 (BioGRID) [PMID 29568061]; PDK3 (BioGRID) [PMID 29568061]; PM20D1 (BioGRID) [PMID 33961781]; PMPCA (BioGRID) [PMID 29568061]; PMPCB (BioGRID) [PMID 29568061]; PNPT1 (BioGRID) [PMID 29568061]; POLDIP2 (BioGRID) [PMID 29568061]; POLG (BioGRID) [PMID 29568061]; PPA2 (BioGRID) [PMID 29568061]; PPIF (BioGRID) [PMID 29568061]; PPP2CA (BioGRID) [PMID 33961781]; PRDX3 (BioGRID) [PMID 29568061].
MRM1 interacts with PREPL (BioGRID) [PMID 29568061, 33961781]; PRORP (IntAct/BioGRID) [PMID 26186194, 28514442, 33961781]; PRPF40A (IntAct) [PMID 32814053]; PTCD1 (BioGRID) [PMID 29568061]; PTCD3 (BioGRID) [PMID 29568061]; PUS1 (BioGRID) [PMID 29568061]; PYCR1 (BioGRID) [PMID 29568061]; PYCR2 (BioGRID) [PMID 29568061]; QRSL1 (BioGRID) [PMID 29568061]; RAF1 (BioGRID) [PMID 36244648]; RAN (IntAct) [PMID 32814053]; RETREG1 (BioGRID) [PMID 33961781]; RHBDD2 (IntAct/BioGRID) [PMID 32296183]; RIMOC1 (BioGRID) [PMID 33961781]; RNASE10 (IntAct/BioGRID) [PMID 32296183]; RRP1B (BioGRID) [PMID 29568061]; RTN4IP1 (BioGRID) [PMID 29568061]; S100A2 (BioGRID) [PMID 33961781]; S100A7 (BioGRID) [PMID 33961781]; SARS2 (BioGRID) [PMID 29568061]; SDHA (BioGRID) [PMID 29568061]; SDHB (BioGRID) [PMID 29568061]; SDR9C7 (BioGRID) [PMID 33961781]; SELENOK (IntAct/BioGRID) [PMID 32296183]; SELENOO (IntAct/BioGRID) [PMID 26186194, 28514442, 33961781].
MRM1 interacts with SERPINA3 (BioGRID) [PMID 33961781]; SERPINB3 (BioGRID) [PMID 33961781]; SHMT2 (BioGRID) [PMID 29568061]; SIPA1L1 (BioGRID) [PMID 33961781]; SLIRP (BioGRID) [PMID 29568061]; SMPX (BioGRID) [PMID 29568061]; SORT1 (IntAct/BioGRID) [PMID 26496610]; SPRR1A (BioGRID) [PMID 33961781]; SPRR1B (BioGRID) [PMID 33961781]; SPRYD4 (BioGRID) [PMID 29568061]; SPX (IntAct/BioGRID) [PMID 32296183]; SSBP1 (BioGRID) [PMID 29568061]; STATH (IntAct/BioGRID) [PMID 32296183]; STOML2 (BioGRID) [PMID 29568061]; STX7 (IntAct/BioGRID) [PMID 32296183]; SUCLA2 (BioGRID) [PMID 29568061]; SUCLG1 (BioGRID) [PMID 29568061]; SUCLG2 (BioGRID) [PMID 29568061]; SUPV3L1 (BioGRID) [PMID 29568061]; SYP (IntAct/BioGRID) [PMID 32296183]; SYT3 (IntAct/BioGRID) [PMID 32296183]; TACO1 (BioGRID) [PMID 29568061]; TFAM (BioGRID) [PMID 29568061]; THEM4 (BioGRID) [PMID 29568061]; THG1L (BioGRID) [PMID 29568061].
MRM1 interacts with TIMM13 (BioGRID) [PMID 29568061]; TIMM44 (BioGRID) [PMID 29568061]; TMEM11 (IntAct/BioGRID) [PMID 32296183]; TMEM243 (IntAct/BioGRID) [PMID 32296183]; TMEM42 (IntAct/BioGRID) [PMID 32296183]; TMEM97 (IntAct/BioGRID) [PMID 32296183]; TOP3A (BioGRID) [PMID 26186194]; TRARG1 (BioGRID) [PMID 32296183]; TRIM67 (BioGRID) [PMID 36215168]; TRMT10C (BioGRID) [PMID 29568061]; TRMT11 (BioGRID) [PMID 29568061]; TRMT1L (BioGRID) [PMID 29568061]; TRMT5 (BioGRID) [PMID 29568061]; TRMT61B (BioGRID) [PMID 29568061]; TSFM (BioGRID) [PMID 29568061]; TTPA (IntAct/BioGRID) [PMID 32296183]; UBQLN1 (IntAct) [PMID 32814053]; UBR1 (IntAct/BioGRID) [PMID 26186194, 28514442, 33961781]; UBR2 (IntAct/BioGRID) [PMID 26186194, 28514442, 33961781]; UQCC1 (BioGRID) [PMID 26186194]; VARS2 (BioGRID) [PMID 29568061]; VKORC1L1 (IntAct/BioGRID) [PMID 32296183]; VPS26B (IntAct/BioGRID) [PMID 26186194, 28514442, 33961781]; VPS35 (IntAct/BioGRID) [PMID 26186194, 28514442, 33961781]; VSTM1 (IntAct/BioGRID) [PMID 32296183].
MRM1 interacts with VWA8 (BioGRID) [PMID 29568061]; WARS2 (BioGRID) [PMID 29568061]; WDR20 (IntAct/BioGRID) [PMID 26186194, 28514442, 33961781]; YARS2 (IntAct/BioGRID) [PMID 28514442, 29568061, 33961781]; ZER1 (IntAct/BioGRID) [PMID 26186194, 28514442, 33961781]; ZRANB1 (BioGRID) [PMID 35944360]; ZYG11B (IntAct/BioGRID) [PMID 26186194, 28514442, 33961781]; ZZEF1 (IntAct/BioGRID) [PMID 26186194, 28514442, 33961781].